body fluid secretion
Drosophila melanogaster, Gene Ontology annotations

The controlled release of a fluid by a cell or tissue in an animal.

Identifier: GO:0007589
Parent terms: is a secretion; is a regulation of body fluid levels
Aspect: biological process
Evidence codes: IDA direct assay; IEA electronic annotation; IMP mutant phenotype; TAS traceable author statement

Genes annotated directly (5):
- CapaR (Capability receptor): involved in, TAS PMID:12177421
- Dh31 (Diuretic hormone 31): involved in, IDA PMID:11316500; IEA
- Dh44 (Diuretic hormone 44): involved in, IDA PMID:12432004
- Lk (Leucokinin): involved in, IDA PMID:10574744
- trpl (transient receptor potential-like): involved in, IMP PMID:15695363
